Organism: Mus musculus (genes given as human orthologs)
Source: Harmonizome dataset MPO Gene-Phenotype Associations
Set type: phenotype
Association: gene-phenotype associations from phenotyping studies of knockout mice
Measurement: association by various assays depending on phenotype

Genes (54):
ARTN, ASCL1, BAX, BCL2, BCL2L11, BDNF, CASP2, CREB1, DBX1, DLL3, DUSP1, ECE1, EDN3, EDNRB, EGLN3, EGR3, ERBB2, ERBB3, FFAR3, GDNF, GFRA1, GFRA2, GFRA3, HLX, HRK,
IHH, KDM6B, KIF26A, KIT, MAGED1, NEUROG2, NF1, NGF, NPY1R, NRG1, NRTN, NTF3, NTRK1, OTX2, PDS5A, PDS5B, PHOX2A, PHOX2B, PLXNA4, PSAP, RET, SALL4, SEMA3A, SHH, SOX10,
SOX11, SPRY2, TLX2, ZIC2

Set: abnormal autonomic nervous system morphology
A structural abnormality of the autonomic nervous system. (Human Phenotype Ontology, HP_0012331)
Link: http://www.informatics.jax.org/searches/Phat.cgi?id=MP:0002751
